# NR1H3 (nuclear receptor subfamily 1 group H member 3)

Organism: Homo sapiens
Source: ChEA3, GTEx co-expression library
Content: the 300 genes whose expression follows the factor's most closely across GTEx samples

Co-expressed genes (300):
CD36 FCGRT PPARG BTNL9 ADH1B ADGRL4 CD300LG ABHD15 APOL3 CAT SEMA3G CSAD LINC02237 FGD5 MMRN2 AQP7 APOL6 FAM241A AGTR1 ROBO4 ARHGEF15 FABP4 RDH5 GHR FAH
SCRN2 AGPAT2 PNPLA2 PLXND1 TIE1 TSPAN4 DIPK2B MYCT1 GNG11 ADCY4 EBF3 CYYR1 ELMOD3 GUSB NOTCH4 FZD4 LBX2-AS1 TP53I13 HID1-AS1 ABCA6 RAMP2-AS1 TNS2 LINC01537 SLC19A3 RNF125
TRARG1 KLB PLIN1 LILRB5 PEAR1 WNT11 RBP7 LVRN ABCA9 MAN1A1 VWF CRYZL2P MOCS1 PHYKPL MEST LIPE-AS1 LPL AIFM2 RNASE4 CIDEC GPD1 TIMP4 ABHD14B SLC66A1LP LGALS12
HSPA12B LIPE RAMP2 CIDEA MTARC1 SLC25A1 SCARF1 SHE GYG2 EBF2 TMEM135 LDB2 SPAAR OAF MLXIPL CFD SERPINF1 EGFL7 CDH5 MEOX2 PLIN4 MGST1 SOX17 TMEM37 C1S
HNMT AVPR2 KANK3 SERPING1 ORMDL3 DUSP6 ADIPOQ FAM124B AFAP1L1 CYB5A DHRS3 LINC01140 ABLIM3 SLCO2B1 TBC1D2B NRP1 PEMT SIGLEC1 TGFBR2 PECR SRPX2 ETS1 LRRC8C TM4SF18 EML3
NOSTRIN ARHGAP29 CETP ABCD4 ACACB MYMX SLFN11 INHBB MAP3K11 STAT5A GARRE1 PML USHBP1 CYGB PLSCR4 GSDMD TK2 MDFIC RAPGEF3 ZNF117 VKORC1L1 STAB1 MOGAT1 FOLR2 MEOX1
KCTD12 PPME1 ADGRF5 GSTK1 LIPA TSKU CLEC14A ASS1 ANGPTL2 ZNF366 CXCL12 EBF1 EFNB1 SELENOP BMP6 RASIP1 PALMD G0S2 RETSAT TMEM132C STARD8 ADRA2A NMT2 WRNIP1 MGAT1
TMEM255B SRPX LINC01484 PZP2P CASKIN2 DLC1 PLEKHG1 ADIPOQ-AS1 TMEM44 CDO1 ACCS ESYT1 CARD8 HK1 ABCA10 RBP4 ACO1 STEAP4 LINC02202 GPAM GIMAP5 GLYCTK FAM89A OTOAP1 MGMT
S1PR1 GPC3 LINC01239 PKN3 CD34 TMEM35B CCDC178 HOXB-AS1 CABP4 ANO2 ALDH16A1 NMB GABRE NHLRC3 ACSM5 PC CFI FGF10 HLA-DMA C2 TMEM176A PRKAR2B GIMAP6 PPP2CA PRXL2A
ZNF792 GSN LYVE1 TCN2 SHMT1 ARHGEF40 GSK3A TMEM176B ACVR1C ACSS3 C1R SPRY1 TSPAN15 GIMAP8 TEK SLC66A3 ZNHIT1 KDR TIMP3 TSPAN14 TTC38 CPNE8 PKD1L2 HEBP2 TNMD
GIMAP7 ACP2 RNF8 SEC11A TSHZ2 PTPRB MS4A7 TMEM273 CD4 GDPD5 OLA1 RAB3IL1 PEX11B AGMO CCDC152 CD93 LIMA1 THRSP MTMR1 LBX2 FAM162B RIPOR3 RAB5B SH2B3 SEC16B
ZNF22 ARHGAP31 GSC CALHM2 FLI1 EMCN FLT4 FUOM PEX11A SH3D19 BTD ECSCR GPR146 NXNL1 ACOT4 SWAP70 EIF4EBP2 CLEC3B ARHGAP42 MACROH2A2 MET C1RL-AS1 ACKR2 LCMT1 MTARC2
